familial partial lipodystrophy
Danio rerio, Alliance of Genome Resources disease annotations

A partial lipodystrophy characterized by abnormal subcutaneous adipose tissue distribution beginning in late childhood or early adult life.

Identifier: DOID:0050440
Synonyms: familial partial lipodystrophies; Koberling Dunnigan Syndrome; reverse partial lipodystrophies; reverse partial lipodystrophy
Parent terms: is a partial lipodystrophy
Child terms with annotated genes: familial partial lipodystrophy type 2 (4); familial partial lipodystrophy type 5 (1); familial partial lipodystrophy type 3 (1); familial partial lipodystrophy type 4 (1); familial partial lipodystrophy type 6 (2); familial partial lipodystrophy type 1 (1)
Evidence codes: IEA electronic annotation

Associated genes (6):
- adra2a (adrenoceptor alpha 2A): implicated via orthology, IEA based on ADRA2A (Hsa)
- cav1 (caveolin 1): implicated via orthology, IEA based on CAV1 (Hsa)
- lmna (lamin A): implicated via orthology, IEA based on LMNA (Hsa), Lmna (Mmu)
- pparg (peroxisome proliferator-activated receptor gamma): implicated via orthology, IEA based on Pparg (Mmu)
- rarres3l (retinoic acid receptor responder 3-like): implicated via orthology, IEA based on PLAAT3 (Hsa)
- zmpste24 (zinc metallopeptidase, STE24 homolog): implicated via orthology, IEA based on Zmpste24 (Mmu)

Further genes annotated to more specific terms (8):
lipeb, plin1, lmnl3, lmnb2, notch3, lmnb1, lipea, cidec
